Organism: Homo sapiens
Source: ChEA3 tissue library, retina
Content: genes co-expressed with the factor in samples of this tissue

Co-expressed genes (300):
ANKRD10 HECTD2 PTPRD TMTC4 DACH1 TMTC2 THSD7A TIA1 TNKS SENP7 MAGI1 SORCS1 NWD2 SCN3A NSD3 CXXC4 CREB1 ZNF117 NCAM1 ARHGEF7 CREBZF MAPK8 LGR4 GPM6A C14orf39
KIDINS220 PTPRO DPY19L2 ARHGAP21 ZNF84 CCDC14 ADGRL2 SOX4 ARGLU1 EPC2 ARHGEF26 C2CD5 MAP3K7 DMTF1 PGAP1 KMT5B SF3B1 SOS2 SOX2 CSRNP3 CCDC88A TTC14 BACH2 STOX2 UBXN7
PAX6 NKTR VASH2 ZNF662 PAN3 MEIS1 PNISR TRIM71 LRRN3 BHLHE22 ZFP62 UBR5 PHIP ZNF608 GRIA2 TTC21B CELF2 RFX3 MED13L PCGF3 ZNF300 RNF144A NAA16 MSL2 OGA
LHX9 CCNT2 SSBP2 ERV3-1 ZNF248 TRIM24 ZNF704 CLK1 SESTD1 GTF2I ZEB2 SRGAP3 PURG GRIP1 PTPRZ1 USP47 CRACD CGGBP1 LRRTM2 RP3-403A15.5 SEMA6A SNAPC3 STON1 KALRN ILDR2
POU3F2 ZBTB10 CNOT6 RBPJ ZIC5 SFPQ HNRNPH1 P2RY1 KIAA0408 CPSF6 NRCAM SNRPGP10 BEND7 MATR3 CAMK4 MAB21L1 FBXW7 TOP2B RORB ZNF354C AIF1L PLXNC1 EPM2AIP1 CLASP2 MOB3B
PLPPR1 MARCKS HNRNPDL ZDHHC17 ADGRB3 TRIM33 ATG2B NR2C2 RNPC3 SLC4A8 TFDP2 PDS5B TRMT13 PHF20L1 SLC25A27 JAKMIP2 RBM5 EMSY RCOR3 CCDC39 SMARCAD1 DAPK1 MED23 GTF2IRD2B CEP170
TRDMT1 GTF2IP1 EPHA5 DENND11 WDR48 MAP1B FNBP1L ZC2HC1A CUX2 MYB MTERF2 SREK1 PDE7A LRP6 UBN2 FAM184B FARP1 PRDM13 UHRF2 AGO4 LSM11 ATF7IP TRIM13 NES MYO16
STAG3 KAT6B CASD1 SALL4P7 SCN2A NR2E1 KIF5C MARCHF6 HP1BP3 ZIC2 ANAPC4 SAMTOR GRIK2 C2orf68 GABPB1 STAG1 FUT9 U2SURP STON2 FAM184A CHD7 RIMS3 GSK3B C9orf72 ST6GAL2
WDR19 RGS17 RNF38 MYEF2 RBM12B SLITRK5 ZNF385D TTLL7 TSTD2 ZNF318 TSC1 GLI3 CNR1 NHLRC3 TCF12 ZSWIM5 DCLK2 CNTRL PUM2 MTF2 KLHL7 RBM26 ZNF300P1 TOX SLC25A36
POGZ PBRM1 NREP ZKSCAN1 NSD1 SPAST PANK3 HNRNPU TRIM9 ASCL1 SUPT20H MON2 CEP290 CASTOR3P FUBP1 GTF2IP4 EIF4G2 NEUROD4 BTAF1 FAM117B FZD5 WDFY3 MEX3A NEUROG2 ASXL3
NIN PCDHB15 EPHB2 GRIA4 ZKSCAN2 MLLT10 RBBP4 IGSF9B MMP16 ADAMTS18 CDH12P2 XPR1 NR2C1 CCP110 MPPED2 ZSCAN23 DTX4 TRIM67 TOX3 RSF1 NOVA1 FAM76B ZNF454 SLCO5A1 ZC3H11A
DCAF16 YTHDC1 CNOT6L EPC1 METTL3 RRN3P1 CBLB ADAM22 RP11-266L9.6 EML1 BCLAF1 PHTF1 PTPRG FAM13B RIMKLB SEMA5A PRPF39 SULT1C4 PCMTD1 PLEKHA8 CLVS1 EFNB2 DST ZFHX4 SPIN1

Transcription factor: KLF12 (KLF transcription factor 12)
